Organism: Homo sapiens
Source: Harmonizome dataset GeneSigDB Published Gene Signatures
Set type: PubMedID
Association: gene-PubMedID associations by PubMedID of publication reporting gene signature
Measurement: association by data aggregation

Genes (18):
ID4 FGF4 MYCL ACTN4 TNFSF13B E2F3 FRS2 PAK1 PCSK7 SOX4 SFMBT2 FGF3 SPAG1 CDKAL1 MDM2 CCND1 SHANK2 DPF1

Gene set: 16203795-Table1
Study: PMID:16203795
Link: http://genesigdb.org/genesigdb/signaturedetail.jsp?signatureId=16203795-Table1
